Organism: Schizosaccharomyces pombe
Source: PomBase single-locus phenotype annotations

Genes whose perturbation gives this phenotype (1):
- rec8 (meiotic cohesin complex kleisin subunit Rec8): rec8-110 (unknown, Not assayed or wild type, Other) PMID:8536990

Phenotype: decreased global homologous chromosome pairing
A cellular process phenotype in which homologous chromosome pairing during meiosis (synapsis) is decreased (i.e. occurs to a lower extent) over the entire length of the chromosomes.
Identifier: FYPO:0003539
Synonyms: decreased generalised homologous chromosome pairing; decreased global homologous chromosome pairing at meiosis; decreased global synapsis; globally decreased homologous chromosome pairing; reduced global homologous chromosome pairing
Parent terms: is a abnormal homologous chromosome pairing
